# selenocysteine incorporation

Organism: Homo sapiens
Source: Harmonizome dataset GO Biological Process Annotations 2023
Set type: biological process
Association: gene-biological process associations from curated gene annotations
Measurement: association by literature curation

The incorporation of selenocysteine into a peptide; uses a special tRNA that recognizes the UGA codon as selenocysteine, rather than as a termination codon. Selenocysteine is synthesized from serine before its incorporation; it is not a posttranslational modification of peptidyl-cysteine. (Gene Ontology, GO_0001514)

Genes (9):
C6orf52, DIO2, EEFSEC, SARS1, SECISBP2, SECISBP2L, SELENOT, SEPSECS, TRNAU1AP

Link: http://amigo.geneontology.org/amigo/term/GO_0001514
